Top 32 genes involved in SARS-CoV-2 infection from genome-wide CRISPR screen of Zhu et al.
Homo sapiens, Enrichr library COVID-19 Related Gene Sets 2021

Set type: gene sets from coronavirus studies: infection signatures, host interactors and screen hits
Resource: https://maayanlab.cloud/covid19/

Genes (27):
ACE2, ACTR2, ACTR3, ARPC3, ARPC4, ASCC3, CCDC22, CCDC93, CCZ1, CCZ1B, COMMD10, COMMD2, COMMD3, COMMD3-BMI1, COMMD4, COMMD5, COMMD7, COMMD8, CTSL, NPC1, NPC2, RAB7A, TFE3, VPS29, VPS35,
WDR81, WDR91
